Organism: Homo sapiens
Source: Enrichr library GO Biological Process 2026
Set type: genes annotated to a Gene Ontology biological process
Resource: http://www.geneontology.org/

Genes (9):
CBS, CTH, SEPSECS, GGT1, SEPHS1, PSPH, SEPHS2, PSAT1, PHGDH

Gene set: L-amino Acid Biosynthetic Process (GO:0170034)
